Organism: Homo sapiens
Source: miEAA, GO Annotations indirect mature

microRNAs (253):
hsa-let-7a-5p, hsa-let-7e-5p, hsa-miR-1-3p, hsa-miR-100-3p, hsa-miR-100-5p, hsa-miR-1197, hsa-miR-1226-5p, hsa-miR-1234-3p, hsa-miR-1236-3p, hsa-miR-1237-3p, hsa-miR-1238-3p, hsa-miR-124-3p, hsa-miR-1245a, hsa-miR-1247-3p, hsa-miR-1248, hsa-miR-1277-5p, hsa-miR-128-3p, hsa-miR-1283, hsa-miR-1293, hsa-miR-1343-3p, hsa-miR-135a-3p, hsa-miR-143-5p, hsa-miR-1470, hsa-miR-148b-3p, hsa-miR-150-5p,
hsa-miR-153-5p, hsa-miR-16-5p, hsa-miR-17-5p, hsa-miR-1827, hsa-miR-185-5p, hsa-miR-186-3p, hsa-miR-190a-3p, hsa-miR-1910-3p, hsa-miR-1911-3p, hsa-miR-1913, hsa-miR-1914-3p, hsa-miR-1915-3p, hsa-miR-193a-5p, hsa-miR-193b-5p, hsa-miR-19a-5p, hsa-miR-19b-1-5p, hsa-miR-19b-2-5p, hsa-miR-204-5p, hsa-miR-205-5p, hsa-miR-211-5p, hsa-miR-2116-3p, hsa-miR-216a-3p, hsa-miR-216a-5p, hsa-miR-216b-3p, hsa-miR-2276-5p,
hsa-miR-2467-3p, hsa-miR-26b-5p, hsa-miR-27a-3p, hsa-miR-27a-5p, hsa-miR-27b-3p, hsa-miR-2909, hsa-miR-296-3p, hsa-miR-298, hsa-miR-302a-3p, hsa-miR-302b-3p, hsa-miR-302c-3p, hsa-miR-302d-3p, hsa-miR-302e, hsa-miR-302f, hsa-miR-3120-5p, hsa-miR-3149, hsa-miR-3155a, hsa-miR-3155b, hsa-miR-3160-3p, hsa-miR-3170, hsa-miR-3182, hsa-miR-3183, hsa-miR-3184-5p, hsa-miR-324-3p, hsa-miR-329-3p,
hsa-miR-331-5p, hsa-miR-335-5p, hsa-miR-34b-3p, hsa-miR-34c-3p, hsa-miR-3529-5p, hsa-miR-3606-3p, hsa-miR-3609, hsa-miR-3612, hsa-miR-3613-3p, hsa-miR-3614-5p, hsa-miR-362-3p, hsa-miR-3622b-5p, hsa-miR-3658, hsa-miR-3665, hsa-miR-3667-3p, hsa-miR-3681-3p, hsa-miR-371b-5p, hsa-miR-372-3p, hsa-miR-373-3p, hsa-miR-373-5p, hsa-miR-376a-5p, hsa-miR-377-5p, hsa-miR-379-5p, hsa-miR-3941, hsa-miR-3944-5p,
hsa-miR-3973, hsa-miR-423-5p, hsa-miR-4257, hsa-miR-4268, hsa-miR-4278, hsa-miR-4282, hsa-miR-4287, hsa-miR-4291, hsa-miR-4307, hsa-miR-4310, hsa-miR-4313, hsa-miR-4327, hsa-miR-4436a, hsa-miR-4438, hsa-miR-4451, hsa-miR-4454, hsa-miR-4464, hsa-miR-4469, hsa-miR-4477a, hsa-miR-448, hsa-miR-4483, hsa-miR-4487, hsa-miR-455-3p, hsa-miR-4643, hsa-miR-4650-3p,
hsa-miR-4651, hsa-miR-4659a-3p, hsa-miR-4659a-5p, hsa-miR-4659b-3p, hsa-miR-4659b-5p, hsa-miR-466, hsa-miR-4666a-5p, hsa-miR-4678, hsa-miR-4685-3p, hsa-miR-4691-5p, hsa-miR-4707-3p, hsa-miR-4714-3p, hsa-miR-4723-3p, hsa-miR-4726-3p, hsa-miR-4731-5p, hsa-miR-4743-3p, hsa-miR-4748, hsa-miR-4768-3p, hsa-miR-4776-3p, hsa-miR-4778-3p, hsa-miR-4789-3p, hsa-miR-4789-5p, hsa-miR-484, hsa-miR-485-5p, hsa-miR-5000-3p,
hsa-miR-5011-5p, hsa-miR-503-3p, hsa-miR-506-5p, hsa-miR-5087, hsa-miR-5088-3p, hsa-miR-5089-5p, hsa-miR-512-3p, hsa-miR-513a-3p, hsa-miR-513c-3p, hsa-miR-5194, hsa-miR-520a-3p, hsa-miR-520b-3p, hsa-miR-520c-3p, hsa-miR-520d-3p, hsa-miR-520e-3p, hsa-miR-520g-3p, hsa-miR-520h, hsa-miR-548ah-5p, hsa-miR-548c-3p, hsa-miR-558, hsa-miR-5589-5p, hsa-miR-5590-5p, hsa-miR-568, hsa-miR-597-5p, hsa-miR-603,
hsa-miR-6077, hsa-miR-608, hsa-miR-6086, hsa-miR-616-5p, hsa-miR-619-5p, hsa-miR-627-3p, hsa-miR-640, hsa-miR-642a-5p, hsa-miR-6499-3p, hsa-miR-650, hsa-miR-6500-3p, hsa-miR-6504-3p, hsa-miR-6506-5p, hsa-miR-6511a-5p, hsa-miR-6512-5p, hsa-miR-6515-3p, hsa-miR-6516-5p, hsa-miR-657, hsa-miR-670-3p, hsa-miR-6734-3p, hsa-miR-6734-5p, hsa-miR-6736-3p, hsa-miR-6738-5p, hsa-miR-6742-3p, hsa-miR-6746-5p,
hsa-miR-6749-3p, hsa-miR-6753-5p, hsa-miR-6756-3p, hsa-miR-6764-5p, hsa-miR-6769b-3p, hsa-miR-6771-5p, hsa-miR-6778-3p, hsa-miR-6780a-3p, hsa-miR-6782-5p, hsa-miR-6783-3p, hsa-miR-6787-3p, hsa-miR-6789-5p, hsa-miR-6792-3p, hsa-miR-6805-5p, hsa-miR-6807-5p, hsa-miR-6808-5p, hsa-miR-6824-5p, hsa-miR-6832-3p, hsa-miR-6832-5p, hsa-miR-6834-5p, hsa-miR-6840-3p, hsa-miR-6846-5p, hsa-miR-6848-5p, hsa-miR-6852-5p, hsa-miR-6855-5p,
hsa-miR-6861-5p, hsa-miR-6868-3p, hsa-miR-6875-3p, hsa-miR-6881-3p, hsa-miR-6884-5p, hsa-miR-6888-3p, hsa-miR-6890-3p, hsa-miR-6890-5p, hsa-miR-6892-3p, hsa-miR-6893-5p, hsa-miR-7-5p, hsa-miR-7107-5p, hsa-miR-7111-3p, hsa-miR-7151-3p, hsa-miR-7157-5p, hsa-miR-7977, hsa-miR-8062, hsa-miR-8068, hsa-miR-8079, hsa-miR-8084, hsa-miR-8485, hsa-miR-92a-3p, hsa-miR-935, hsa-miR-939-3p, hsa-miR-940,
hsa-miR-98-5p, hsa-miR-99a-5p, hsa-miR-99b-5p

microRNA set: phosphoric diester hydrolase activity (GO:0008081)
